leukodystrophy
Rattus norvegicus, Rat Genome Database disease ontology annotations

A cerebral degeneration characterized by dysfunction of the white matter of the brain.

Identifier: DOID:10579
Parent terms: is a cerebral degeneration
Child terms with annotated genes: adult onset demyelinating leukodystrophy (5); hypomyelinating leukodystrophy (37); leukoencephalopathy with vanishing white matter (7); progressive leukoencephalopathy with ovarian failure (1); adult-onset leukoencephalopathy without lacunae (1); early childhood-onset progressive leukodystrophy (1); autosomal dominant adult-onset leukodystrophy without amyloid angiopathy (1); leukodystrophy and cerebellar atrophy (1); spastic ataxia 8 (1); megalencephalic leukoencephalopathy with subcortical cysts (4); adult-onset leukoencephalopathy with axonal spheroids and pigmented glia (2); retinal dystrophy with leukodystrophy (1); RNASET2-deficient cystic leukoencephalopathy (1); adrenoleukodystrophy (13); CADASIL (2); Canavan disease (5); Alexander disease (1); Childhood-Onset Remitting Leukodystrophy (1); Hereditary Diffuse Leukoencephalopathy with Spheroids 2 (1); LEUKODYSTROPHY AND ACQUIRED MICROCEPHALY WITH OR WITHOUT DYSTONIA (1)
Evidence codes: ISO sequence orthology; ISS sequence or structural similarity

Genes annotated directly (46):
- Stxbp1 (syntaxin binding protein 1): ISO from ClinVar PMID:19557857
- Dars2 (aspartyl-tRNA synthetase 2 (mitochondrial)): ISO from ClinVar PMID:16199547
- Sdhaf1 (succinate dehydrogenase complex assembly factor 1): ISO from ClinVar PMID:25741868
- Cyp27a1 (cytochrome P450, family 27, subfamily a, polypeptide 1): ISO from ClinVar PMID:10406988
- Ndufb11 (NADH:ubiquinone oxidoreductase subunit B11): ISO from ClinVar PMID:25741868
- Kars1 (lysyl-tRNA synthetase 1): ISO from ClinVar PMID:25741868
- Aldh5a1 (aldehyde dehydrogenase 5 family, member A1): ISO from ClinVar PMID:17576681
- Arsa (arylsulfatase A): ISO from ClinVar PMID:11777924
- Adgrg1 (adhesion G protein-coupled receptor G1): ISO from ClinVar PMID:18414213
- Eif2b5 (eukaryotic translation initiation factor 2B subunit epsilon): ISO from ClinVar PMID:25741868
- Col4a1 (collagen type IV alpha 1 chain): ISO from ClinVar PMID:25741868
- Tardbp (TAR DNA binding protein): ISO from ClinVar PMID:18802454
- Cst3 (cystatin C): ISO from ClinVar PMID:25741868
- Dars1 (aspartyl-tRNA synthetase 1): ISO from ClinVar PMID:25527264
- Cbs (cystathionine beta synthase): ISO from ClinVar PMID:10338090
- Mthfr (methylenetetrahydrofolate reductase): ISO from ClinVar PMID:25741868
- Afg3l2 (AFG3 like matrix AAA peptidase subunit 2): ISO from ClinVar PMID:25741868
- Fuca1 (alpha-L-fucosidase 1): ISO from ClinVar PMID:10094192
- Polr3b (RNA polymerase III subunit B): ISO from ClinVar PMID:22036171
- Degs1 (delta(4)-desaturase, sphingolipid 1): ISO from ClinVar PMID:25741868
- Gbe1 (1,4-alpha-glucan branching enzyme 1): ISO from ClinVar PMID:25741868
- Med13l (mediator complex subunit 13L): ISO from ClinVar PMID:25741868
- Abcd1 (ATP binding cassette subfamily D member 1): ISO from ClinVar PMID:11102997
- Rnaseh2b (ribonuclease H2, subunit B): ISO from ClinVar PMID:16845400
- Rars1 (arginyl-tRNA synthetase 1): ISO from ClinVar PMID:25741868
- Th (tyrosine hydroxylase): ISO from ClinVar PMID:25741868
- Mvk (mevalonate kinase): ISO from ClinVar PMID:11313769
- Clcn2 (chloride voltage-gated channel 2): ISS from MouseDO
- Med12 (mediator complex subunit 12): ISO from ClinVar PMID:25741868
- Alg3 (ALG3, alpha-1,3- mannosyltransferase): ISO from ClinVar PMID:25741868
- Eif2b1 (eukaryotic translation initiation factor 2B subunit alpha): ISO from ClinVar PMID:25741868
- Tubb4a (tubulin, beta 4A class IVa): ISO from ClinVar PMID:24785942
- Pex6 (peroxisomal biogenesis factor 6): ISO from ClinVar PMID:25741868
- Rps6ka3 (ribosomal protein S6 kinase A3): ISO from ClinVar PMID:16879200
- Scp2 (sterol carrier protein 2): ISO from ClinVar PMID:25741868
- Csf1r (colony stimulating factor 1 receptor): ISO from ClinVar PMID:22197934
- Cpt2 (carnitine palmitoyltransferase 2): ISO from ClinVar PMID:10090476
- Slc25a10 (solute carrier family 25 member 10): ISO from ClinVar PMID:25741868
- Aars2 (alanyl-tRNA synthetase 2, mitochondrial): ISO from ClinVar PMID:21549344
- Polg (DNA polymerase gamma, catalytic subunit): ISO from ClinVar PMID:15477547
- Pycr2 (pyrroline-5-carboxylate reductase 2): ISO from ClinVar PMID:25741868
- Spg11 (SPG11 vesicle trafficking associated, spatacsin): ISO from ClinVar PMID:18079167
- Ep300 (EP300 lysine acetyltransferase): ISO from ClinVar PMID:25741868
- Polr3a (RNA polymerase III subunit A): ISO from ClinVar PMID:16199547
- Ercc6 (ERCC excision repair 6, chromatin remodeling factor): ISO from ClinVar PMID:18628313
- Lamb1 (laminin subunit beta 1): ISO from ClinVar PMID:25741868

Genes annotated directly: ISO from ClinVar (4):
Rnf216, U2af2, Lsm7, Acer3

Further genes annotated to more specific terms (67):
Cnp, Mlc1, Lmnb1, Timp1, Atp11a, Stag3, Gjc2, Vps11, Tmem63a, Pex26, Acsbg1, Aars1, Plp1, Nkx6-2, Polr1a, Gfap, Tmem106b, Eif2b4, Huwe1, Notch3, Eprs1, Pex5, Acox1, Mmp2, Hycc1,
Rnf220, Eif2b3, Aimp2, Mmp10, Fezf2, Plekhg2, Rnaset2, Sod2, Aspa, Fbp2, Chek2, Polr3k, Arhgef6, Tymp, Cspg4, Rag1, Spata22, Glud1, Hspd1, Hmox1, Ifng, Gcdh, Mal, Slc35b2, Tmem163,
Ufm1, Aqp4, Acbd5, Aimp1, Eif2b2, Pex13, Tgfbr2, Cldn11, Cdh1, Hepacam, Gprc5b, Htra1, Hikeshi, Elmod3, Mmp9, Adar, Polr1c
